# Growth delay (part 1 of 2)

Organism: Homo sapiens
Source: Human Phenotype Ontology gene annotations
Further genes annotated only to more specific terms: 1368

A deficiency or slowing down of growth pre- and postnatally.

Genes with this phenotype in their diseases (617):
- ABCB7: X-linked sideroblastic anemia and spinocerebellar ataxia (ORPHA:2802, occasional)
- ABCD1: Hirschsprung disease (ORPHA:388, occasional)
- ABCD4: methylmalonic acidemia with homocystinuria, type cblJ (OMIM:614857)
- ACACA: acetyl-coa carboxylase deficiency (OMIM:613933)
- ACTB: Baraitser-Winter cerebrofrontofacial syndrome (ORPHA:2995, very frequent)
- ACTG1: Baraitser-Winter cerebrofrontofacial syndrome (ORPHA:2995, very frequent)
- ADA2: Diamond-Blackfan anemia (ORPHA:124, frequent)
- ADSL: adenylosuccinate lyase deficiency (OMIM:103050)
- AGK: Sengers syndrome (OMIM:212350)
- AHCY: S-adenosylhomocysteine hydrolase deficiency (ORPHA:88618, frequent)
- AHSG: Alopecia-intellectual disability syndrome (ORPHA:2850, frequent)
- AIMP2: leukodystrophy, hypomyelinating, 17 (OMIM:618006, 4/4)
- ALDH18A1: autosomal recessive complex spastic paraplegia type 9B (OMIM:616586); Autosomal recessive spastic paraplegia type 9B (ORPHA:447760, frequent)
- ALDOA: Glycogen storage disease due to aldolase A deficiency (ORPHA:57, occasional)
- ALDOB: Hereditary fructose intolerance (ORPHA:469, frequent)
- ALOX12B: autosomal recessive congenital ichthyosis 2 (OMIM:242100)
- ALOXE3: autosomal recessive congenital ichthyosis 2 (OMIM:242100)
- AMN: Imerslund-Grasbeck syndrome type 2 (OMIM:618882, 1/8)
- ANAPC1: Rothmund-Thomson syndrome type 1 (ORPHA:221008, frequent)
- ANK1: 8p11.2 deletion syndrome (ORPHA:251066, occasional); Hereditary spherocytosis (ORPHA:822, very rare)
- ANKLE2 (ankyrin repeat and LEM domain containing 2): Autosomal recessive primary microcephaly (ORPHA:2512, very frequent)
- ANTXR1: GAPO syndrome (OMIM:230740); GAPO syndrome (ORPHA:2067, occasional)
- ANTXR2: Infantile systemic hyalinosis (ORPHA:2176, very frequent)
- AP1S1: MEDNIK syndrome (OMIM:609313)
- AQP2: Arginine vasopressin resistance (ORPHA:223, occasional)
- ARID1A: Coffin-Siris syndrome (ORPHA:1465, frequent)
- ARID1B: Coffin-Siris syndrome (ORPHA:1465, frequent)
- ARID2 (AT-rich interaction domain 2): Coffin-Siris syndrome (ORPHA:1465, frequent)
- ARX: developmental and epileptic encephalopathy, 1 (OMIM:308350, 1/2)
- ASPM: Autosomal recessive primary microcephaly (ORPHA:2512, very frequent)
- ASXL3: Bainbridge-Ropers syndrome (OMIM:615485)
- ATG7: spinocerebellar ataxia, autosomal recessive 31 (OMIM:619422, 3/8)
- ATL1: Autosomal dominant spastic paraplegia type 3 (ORPHA:100984, very rare)
- ATP6V0A4: renal tubular acidosis, distal, 3, with or without sensorineural hearing loss (OMIM:602722)
- ATP6V1B2: Zimmermann-Laband syndrome (ORPHA:3473, occasional)
- ATP7A: occipital horn syndrome (OMIM:304150, 4/4); Hirschsprung disease (ORPHA:388, occasional)
- ATRX: X-linked alpha-thalassemia-intellectual disability syndrome (ORPHA:847, occasional); alpha-thalassemia/impaired intellectual development syndrome, X-linked (OMIM:301040)
- AVP: Hereditary arginine vasopressin deficiency (ORPHA:30925, frequent)
- AVPR2: Arginine vasopressin resistance (ORPHA:223, occasional)
- B4GALT7 (beta-1,4-galactosyltransferase 7): B4GALT7-related spondylodysplastic Ehlers-Danlos syndrome (ORPHA:75496, very frequent)
- BANF1: Nestor-Guillermo progeria syndrome (OMIM:614008, 1/2)
- BAP1: Kury-Isidor syndrome (OMIM:619762, 9/11)
- BCL11A: 2p15p16.1 microdeletion syndrome (ORPHA:261349, frequent)
- BCOR: microphthalmia, syndromic 1 (OMIM:309800)
- BCR: Distal 22q11.2 microdeletion syndrome (ORPHA:261330, occasional)
- BLM: Bloom syndrome (OMIM:210900, 1/1); Bloom syndrome (ORPHA:125, very frequent)
- BMPR1A: Generalized juvenile polyposis/juvenile polyposis coli (ORPHA:329971, occasional)
- BRAF: Craniopharyngioma (ORPHA:54595, occasional); Noonan syndrome with multiple lentigines (ORPHA:500, very frequent); LEOPARD syndrome 3 (OMIM:613707, 1/1); 1 more
- BRCA1: Fanconi anemia (ORPHA:84, occasional)
- BRCA2: Fanconi anemia (ORPHA:84, occasional)
- BRIP1: Fanconi anemia (ORPHA:84, occasional)
- BUB1: Mosaic variegated aneuploidy syndrome (ORPHA:1052, occasional)
- BUB1B: Mosaic variegated aneuploidy syndrome (ORPHA:1052, occasional)
- BUB3: Mosaic variegated aneuploidy syndrome (ORPHA:1052, occasional)
- CAMK2A: intellectual developmental disorder, autosomal dominant 53 (OMIM:617798, 1/14)
- CAMK2B: intellectual developmental disorder, autosomal dominant 54 (OMIM:617799, 2/10)
- CAMKMT: 2p21 microdeletion syndrome (ORPHA:163693, very frequent)
- CANT1: Desbuquois dysplasia 1 (OMIM:251450, 2/2)
- CBLIF: Congenital intrinsic factor deficiency (ORPHA:332, occasional)
- CCDC8: 3M syndrome 3 (OMIM:614205, 6/6)
- CD55 (CD55 molecule (Cromer blood group)): protein-losing enteropathy (OMIM:226300, 8/11)
- CDC45: Meier-Gorlin syndrome 7 (OMIM:617063); Ear-patella-short stature syndrome (ORPHA:2554, very frequent)
- CDC6: Ear-patella-short stature syndrome (ORPHA:2554, very frequent)
- CDIN1: congenital dyserythropoietic anemia type type 1B (OMIM:615631)
- CDK5RAP2: microcephaly 3, primary, autosomal recessive (OMIM:604804, 1/1); Autosomal recessive primary microcephaly (ORPHA:2512, very frequent)
- CDK6: Autosomal recessive primary microcephaly (ORPHA:2512, very frequent)
- CDKL5: Atypical Rett syndrome (ORPHA:3095, occasional); CDKL5-deficiency disorder (ORPHA:505652, frequent)
- CDON: Midline interhemispheric variant of holoprosencephaly (ORPHA:93926, very frequent); Lobar holoprosencephaly (ORPHA:93924, frequent); Alobar holoprosencephaly (ORPHA:93925, very frequent); 1 more
- CDT1: Ear-patella-short stature syndrome (ORPHA:2554, very frequent)
- CENPE: Autosomal recessive primary microcephaly (ORPHA:2512, very frequent)
- CEP135: Autosomal recessive primary microcephaly (ORPHA:2512, very frequent)
- CEP152: Autosomal recessive primary microcephaly (ORPHA:2512, very frequent)
- CEP57: Mosaic variegated aneuploidy syndrome (ORPHA:1052, occasional); mosaic variegated aneuploidy syndrome 2 (OMIM:614114, 6/6)
- CHP1: spastic ataxia 9, autosomal recessive (OMIM:618438, 2/2)
- CHSY1: Temtamy preaxial brachydactyly syndrome (ORPHA:363417, frequent)
- CIT: Autosomal recessive primary microcephaly (ORPHA:2512, very frequent)
- CKAP2L: Filippi syndrome (ORPHA:3255, frequent)
- CLCN7: hypopigmentation, organomegaly, and delayed myelination and development (OMIM:618541, 2/2); Autosomal recessive malignant osteopetrosis (ORPHA:667, very frequent); autosomal recessive osteopetrosis 4 (OMIM:611490)
- CLP1: Pontocerebellar hypoplasia type 10 (ORPHA:411493, frequent); pontocerebellar hypoplasia type 10 (OMIM:615803)
- CLPB: 3-methylglutaconic aciduria, type VIIB (OMIM:616271, 2/5); 3-methylglutaconic aciduria-neonatal cataract-neurologic involvement-congenital neutropenia syndrome (ORPHA:445038, frequent)
- COG4: COG4-CDG (ORPHA:263501, frequent)
- COG6: COG6-congenital disorder of glycosylation (OMIM:614576, 5/7)
- COG7: COG7-congenital disorder of glycosylation (OMIM:608779)
- COL17A1: Late-onset junctional epidermolysis bullosa (ORPHA:79406); Intermediate generalized junctional epidermolysis bullosa (ORPHA:79402, occasional)
- COL2A1: Spondyloepiphyseal dysplasia congenita (ORPHA:94068, very frequent)
- COL4A2: brain small vessel disease 2A, autosomal dominant (OMIM:614483, 2/2)
- COL7A1 (collagen type VII alpha 1 chain): Autosomal recessive generalized dystrophic epidermolysis bullosa, severe form (ORPHA:79408, very frequent); Recessive dystrophic epidermolysis bullosa inversa (ORPHA:79409, occasional); Localized dystrophic epidermolysis bullosa, pretibial form (ORPHA:79410); 3 more
- COLEC10 (collectin subfamily member 10): 3MC syndrome 3 (OMIM:248340)
- COPB2: Autosomal recessive primary microcephaly (ORPHA:2512, very frequent)
- COX7B: Microphthalmia with linear skin defects syndrome (ORPHA:2556, occasional)
- CPAP (centrosome assembly and centriole elongation protein): Autosomal recessive primary microcephaly (ORPHA:2512, very frequent)
- CPLANE1: Orofaciodigital syndrome type 6 (ORPHA:2754, frequent)
- CPLX1: Wolf-Hirschhorn syndrome (OMIM:194190, very frequent)
- CREBBP: Rubinstein-Taybi syndrome due to 16p13.3 microdeletion (ORPHA:353281, occasional); Rubinstein-Taybi syndrome due to CREBBP mutations (OMIM:180849, 6/6)
- CRIPTO (cripto, EGF-CFC family member): Midline interhemispheric variant of holoprosencephaly (ORPHA:93926, very frequent); Lobar holoprosencephaly (ORPHA:93924, frequent); Alobar holoprosencephaly (ORPHA:93925, very frequent); 1 more
- CRKL: Distal 22q11.2 microdeletion syndrome (ORPHA:261330, occasional)
- CTBP1: Wolf-Hirschhorn syndrome (OMIM:194190, very frequent)
- CTLA4 (cytotoxic T-lymphocyte associated protein 4): Autoimmune lymphoproliferative syndrome due to CTLA4 haploinsuffiency (ORPHA:436159, occasional)
- CTNNB1: Craniopharyngioma (ORPHA:54595, occasional); severe intellectual disability-progressive spastic diplegia syndrome (OMIM:615075, 1/4)
- CTNNBL1: immunodeficiency 99 with hypogammaglobulinemia and autoimmune cytopenias (OMIM:619846, 1/1)
- CTNS: nephropathic cystinosis (OMIM:219800, 10/13); Infantile nephropathic cystinosis (ORPHA:411629, very frequent); Juvenile nephropathic cystinosis (ORPHA:411634, occasional)
- CUL7: 3M syndrome 1 (OMIM:273750, 4/4)
- CYB5R3: methemoglobinemia due to deficiency of methemoglobin reductase (OMIM:250800)
- CYC1: mitochondrial complex III deficiency nuclear type 6 (OMIM:615453, 1/2)
- CYP11B2: corticosterone methyloxidase type 2 deficiency (OMIM:610600); corticosterone methyloxidase type 1 deficiency (OMIM:203400)
- CYP19A1: Aromatase deficiency (ORPHA:91, very frequent)
- CYP27B1: vitamin D-dependent rickets, type 1A (OMIM:264700)
- CYP2R1: vitamin D hydroxylation-deficient rickets, type 1B (OMIM:600081)
- CYP3A4: vitamin D-dependent rickets, type 3 (OMIM:619073)
- DCAF17: Woodhouse-Sakati syndrome (ORPHA:3464, very frequent)
- DCHS1: van Maldergem syndrome 1 (OMIM:601390)
- DEF6: immunodeficiency 87 and autoimmunity (OMIM:619573, 2/3)
- DGUOK: mitochondrial DNA depletion syndrome 3 (hepatocerebral type) (OMIM:251880)
- DHCR24 (24-dehydrocholesterol reductase): Desmosterolosis (ORPHA:35107, very frequent)
- DHCR7: Smith-Lemli-Opitz syndrome (ORPHA:818, very frequent); Smith-Lemli-Opitz syndrome (OMIM:270400, 3/4)
- DHODH: postaxial acrofacial dysostosis (OMIM:263750)
- DIAPH1 (diaphanous related formin 1): progressive microcephaly-seizures-cortical blindness-developmental delay syndrome (OMIM:616632, 5/5)
- DISP1: Midline interhemispheric variant of holoprosencephaly (ORPHA:93926, very frequent); Lobar holoprosencephaly (ORPHA:93924, frequent); Alobar holoprosencephaly (ORPHA:93925, very frequent); 1 more
- DLK1: Kagami-Ogata syndrome due to paternal uniparental disomy of chromosome 14 (ORPHA:96334, frequent)
- DLL1: Midline interhemispheric variant of holoprosencephaly (ORPHA:93926, very frequent); Lobar holoprosencephaly (ORPHA:93924, frequent); Alobar holoprosencephaly (ORPHA:93925, very frequent); 1 more
- DMP1: Autosomal recessive hypophosphatemic rickets (ORPHA:289176, very frequent)
- DNAJC19 (DnaJ heat shock protein family (Hsp40) member C19): Dilated cardiomyopathy with ataxia (ORPHA:66634, very frequent)
- DNAJC21: Shwachman-Diamond syndrome (ORPHA:811, frequent)
- DNASE2: autoinflammatory-pancytopenia syndrome due to DNASE2 deficiency (OMIM:619858, 1/1)
- DNM1L: encephalopathy, lethal, due to defective mitochondrial peroxisomal fission 1 (OMIM:614388, 1/1)
- DOCK2: DOCK2 deficiency (OMIM:616433, 1/5)
- DOCK8: combined immunodeficiency due to DOCK8 deficiency (OMIM:243700, 2/11)
- DPF2: Coffin-Siris syndrome (ORPHA:1465, frequent)
- DPYD: dihydropyrimidine dehydrogenase deficiency (OMIM:274270, 4/22)
- DPYS: Dihydropyrimidinuria (ORPHA:38874, occasional); dihydropyrimidinuria (OMIM:222748, 4/20)
- DSG1: severe dermatitis-multiple allergies-metabolic wasting syndrome (OMIM:615508)
- DST: hereditary sensory and autonomic neuropathy type 6 (OMIM:614653)
- DUOXA2: thyroid dyshormonogenesis 5 (OMIM:274900)
- DZIP1L: Autosomal recessive polycystic kidney disease (ORPHA:731, frequent)
- ECE1: Hirschsprung disease (ORPHA:388, occasional)
- EDN3: Hirschsprung disease (ORPHA:388, occasional)
- EDNRB: Hirschsprung disease (ORPHA:388, occasional)
- EFL1: Shwachman-Diamond syndrome (ORPHA:811, frequent)
- EHHADH: Fanconi renotubular syndrome 3 (OMIM:615605); Primary Fanconi renotubular syndrome (ORPHA:3337, very frequent)
- EHMT1: Kleefstra syndrome due to 9q34 microdeletion (ORPHA:96147, occasional)
- EIF2AK3: Wolcott-Rallison syndrome (ORPHA:1667, very frequent)
- EIF2S3: MEHMO syndrome (ORPHA:85282, very frequent)
- ELOVL4: ichthyosis, spastic quadriplegia, and impaired intellectual development (OMIM:614457)
- ELP1: Familial dysautonomia (ORPHA:1764, very frequent); Riley-Day syndrome (OMIM:223900)
- ENG: Generalized juvenile polyposis/juvenile polyposis coli (ORPHA:329971, occasional)
- ENPP1: Autosomal recessive hypophosphatemic rickets (ORPHA:289176, very frequent)
- EP300: Rubinstein-Taybi syndrome due to CREBBP mutations (OMIM:180849, 6/6)
- EPB42: Hereditary spherocytosis (ORPHA:822, very rare)
- ERBB2: Hirschsprung disease (ORPHA:388, occasional)
- ERBB3: Hirschsprung disease (ORPHA:388, occasional)
- ERCC2 (ERCC excision repair 2, TFIIH core complex helicase subunit): cerebrooculofacioskeletal syndrome 2 (OMIM:610756, 1/1)
- ERCC4: Fanconi anemia complementation group Q (OMIM:615272, 2/2); Fanconi anemia (ORPHA:84, occasional)
- ERCC5: xeroderma pigmentosum group G (OMIM:278780, occasional)
- EXOSC1: pontocerebellar hypoplasia, type 1F (OMIM:619304, 1/1)
- EXOSC3: pontocerebellar hypoplasia type 1B (OMIM:614678)
- EXOSC5: cerebellar ataxia, brain abnormalities, and cardiac conduction defects (OMIM:619576, 3/3)
- EXT1: Trichorhinophalangeal syndrome type 2 (ORPHA:502, occasional)
- FAAP100: Fanconi anemia (ORPHA:84, occasional)
- FAH: tyrosinemia type I (OMIM:276700, 12/18)
- FAM111A: Autosomal dominant Kenny-Caffey syndrome (ORPHA:93325, frequent)
- FAM111B: hereditary sclerosing poikiloderma with tendon and pulmonary involvement (OMIM:615704, 2/8)
- FAM149B1: Orofaciodigital syndrome type 6 (ORPHA:2754, frequent)
- FANCA: Fanconi anemia (ORPHA:84, occasional)
- FANCB: Fanconi anemia complementation group B (OMIM:300514, 6/6); Fanconi anemia (ORPHA:84, occasional)
- FANCC: Fanconi anemia (ORPHA:84, occasional)
- FANCD2: Fanconi anemia (ORPHA:84, occasional)
- FANCE: Fanconi anemia (ORPHA:84, occasional)
- FANCF: Fanconi anemia (ORPHA:84, occasional)
- FANCG: Fanconi anemia complementation group G (OMIM:614082, 19/23); Fanconi anemia (ORPHA:84, occasional)
- FANCI: Fanconi anemia (ORPHA:84, occasional)
- FANCL (FA complementation group L): Fanconi anemia complementation group L (OMIM:614083, 1/1); Fanconi anemia (ORPHA:84, occasional)
- FANCM: Fanconi anemia (ORPHA:84, occasional)
- FAR1: fatty acyl-CoA reductase 1 deficiency (OMIM:616154, 3/3); Fatty acyl-CoA reductase 1 deficiency (ORPHA:438178, frequent)
- FARS2: combined oxidative phosphorylation defect type 14 (OMIM:614946)
- FARSB: Rajab interstitial lung disease with brain calcifications 1 (OMIM:613658, 8/8)
- FAT4: Hennekam lymphangiectasia-lymphedema syndrome 2 (OMIM:616006, 5/9); van Maldergem syndrome 2 (OMIM:615546)
- FBXL4: mitochondrial DNA depletion syndrome 13 (OMIM:615471)
- FCHO1 (FCH and mu domain containing endocytic adaptor 1): immunodeficiency 76 (OMIM:619164, 3/5)
- FGF23: Autosomal dominant hypophosphatemic rickets (ORPHA:89937, frequent)
- FGF8 (fibroblast growth factor 8): Midline interhemispheric variant of holoprosencephaly (ORPHA:93926, very frequent); Lobar holoprosencephaly (ORPHA:93924, frequent); Alobar holoprosencephaly (ORPHA:93925, very frequent); 1 more
- FGFR1: Lobar holoprosencephaly (ORPHA:93924, frequent); osteoglophonic dysplasia (OMIM:166250, 4/5); Semilobar holoprosencephaly (ORPHA:220386, very frequent); 1 more
- FGFRL1: Wolf-Hirschhorn syndrome (OMIM:194190, very frequent)
- FIG4: Yunis-Varon syndrome (OMIM:216340, 1/1)
- FLI1: Jacobsen syndrome (ORPHA:2308, very frequent)
- FLNA: Frontometaphyseal dysplasia (ORPHA:1826, occasional); Melnick-Needles syndrome (OMIM:309350, 1/1)
- FOXA2: Combined pituitary hormone deficiencies, genetic forms (ORPHA:95494, frequent)
- FOXC1: Axenfeld-Rieger syndrome (ORPHA:782, occasional)
- FOXE1: Athyreosis (ORPHA:95713, frequent)
- FOXG1: FOXG1 syndrome due to 14q12 microdeletion (ORPHA:261144, very frequent)
- FOXH1: Midline interhemispheric variant of holoprosencephaly (ORPHA:93926, very frequent); Lobar holoprosencephaly (ORPHA:93924, frequent); Alobar holoprosencephaly (ORPHA:93925, very frequent); 1 more
- FRA16E: chromosome 16p12.1 deletion syndrome (OMIM:136570, 9/22)
- FRMD4A: Severe intellectual disability-corpus callosum agenesis-facial dysmorphism-cerebellar ataxia syndrome (ORPHA:466688, frequent)
- FTCD: formiminoglutamic aciduria (OMIM:229100)
- G6PC1: glycogen storage disease due to glucose-6-phosphatase deficiency type IA (OMIM:232200, 1/5)
- G6PC3: autosomal recessive severe congenital neutropenia due to G6PC3 deficiency (OMIM:612541)
- GABBR2: Atypical Rett syndrome (ORPHA:3095, occasional)
- GAS1: Midline interhemispheric variant of holoprosencephaly (ORPHA:93926, very frequent); Lobar holoprosencephaly (ORPHA:93924, frequent); Alobar holoprosencephaly (ORPHA:93925, very frequent); 1 more
- GATA1: Diamond-Blackfan anemia (ORPHA:124, frequent)
- GATA4: 8p23.1 microdeletion syndrome (ORPHA:251071, frequent)
- GATM: Primary Fanconi renotubular syndrome (ORPHA:3337, very frequent)
- GBA1: Gaucher disease type 3 (ORPHA:77261, frequent); Gaucher disease type 1 (ORPHA:77259, very frequent); Gaucher disease-ophthalmoplegia-cardiovascular calcification syndrome (ORPHA:2072, occasional)
- GDNF: Hirschsprung disease (ORPHA:388, occasional)
- GEMIN4: neurodevelopmental disorder with microcephaly, cataracts, and renal abnormalities (OMIM:617913, 1/3)
- GH1: short stature due to growth hormone qualitative anomaly (OMIM:262650); isolated growth hormone deficiency type IA (OMIM:262400, 1/1)
- GHR: Short stature due to partial GHR deficiency (ORPHA:314802, very frequent)
- GHSR: Short stature due to GHSR deficiency (ORPHA:314811, very frequent)
- GK: inborn glycerol kinase deficiency (OMIM:307030)
- GLI2: Midline interhemispheric variant of holoprosencephaly (ORPHA:93926, very frequent); Lobar holoprosencephaly (ORPHA:93924, frequent); Alobar holoprosencephaly (ORPHA:93925, very frequent); 2 more
- GLI3: Pallister-Hall syndrome (OMIM:146510, 10/18)
- GLYCTK (glycerate kinase): D-glyceric aciduria (OMIM:220120, 11/11)
- GMNN (geminin DNA replication inhibitor): Ear-patella-short stature syndrome (ORPHA:2554, very frequent)
- GNB1: Global developmental delay-neuro-ophthalmological abnormalities-seizures-intellectual disability syndrome (ORPHA:488613, frequent); intellectual developmental disorder, autosomal dominant 42 (OMIM:616973, 6/13)
- GNPTAB: mucolipidosis type II (OMIM:252500, 5/12)
- GORAB: Geroderma osteodysplastica (ORPHA:2078, frequent)
- GRIN1: Bilateral generalized polymicrogyria (ORPHA:208447, occasional)
- GUCY2D: Leber congenital amaurosis 1 (OMIM:204000)
- H4C11: Tessadori-van Haaften neurodevelopmental syndrome 2 (OMIM:619759, 1/1)
- H4C3: Tessadori-van Haaften neurodevelopmental syndrome 1 (OMIM:619758, 3/3)
- H4C5: Tessadori-Van Haaften neurodevelopmental syndrome 3 (OMIM:619950, 1/17)
- HADH: 3-hydroxyacyl-CoA dehydrogenase deficiency (OMIM:231530)
- HBB (hemoglobin subunit beta): Beta-thalassemia major (ORPHA:231214, frequent); Unstable beta globin chain variant disease (ORPHA:231226, occasional)
- HCCS: Microphthalmia with linear skin defects syndrome (ORPHA:2556, occasional)
- HEATR3: Diamond-Blackfan anemia (ORPHA:124, frequent)
- HESX1: Hypothyroidism due to deficient transcription factors involved in pituitary development or function (ORPHA:226307, frequent); Combined pituitary hormone deficiencies, genetic forms (ORPHA:95494, frequent)
- HIC1: Miller-Dieker syndrome (ORPHA:531, very frequent)
- HLA-DRB1: Systemic-onset juvenile idiopathic arthritis (ORPHA:85414, occasional)
- HLCS (holocarboxylase synthetase): Holocarboxylase synthetase deficiency (ORPHA:79242, very frequent)
- HMOX1: heme oxygenase 1 deficiency (OMIM:614034, 1/1); Heme oxygenase-1 deficiency (ORPHA:562509, frequent)
- HNRNPK: Neurodevelopmental disorder-craniofacial dysmorphism-cardiac defect-skeletal anomalies syndrome due to a point mutation (ORPHA:453504, frequent); Neurodevelopmental disorder-craniofacial dysmorphism-cardiac defect-skeletal anomalies syndrome due to 9q21.3 microdeletion (ORPHA:352665, frequent)
- HNRNPU: 1q44 microdeletion syndrome (ORPHA:238769, frequent)
- HPDL: neurodevelopmental disorder with progressive spasticity and brain white matter abnormalities (OMIM:619026, 4/12)
- HRAS: Linear nevus sebaceus syndrome (ORPHA:2612, occasional); linear nevus sebaceous syndrome (OMIM:163200)
- HSD11B2: apparent mineralocorticoid excess (OMIM:218030)
- HTRA2 (HtrA serine peptidase 2): 3-methylglutaconic aciduria type 8 (OMIM:617248)
- IARS1: Growth delay-intellectual disability-hepatopathy syndrome (ORPHA:541423, very frequent)
- IARS2: cataract-growth hormone deficiency-sensory neuropathy-sensorineural hearing loss-skeletal dysplasia syndrome (OMIM:616007, 3/3); Leigh syndrome (ORPHA:506, frequent)
- IDH1: Metaphyseal chondromatosis with D-2-hydroxyglutaric aciduria (ORPHA:99646, frequent); Maffucci syndrome (ORPHA:163634, occasional)
- IDH2: Maffucci syndrome (ORPHA:163634, occasional)
- IDUA: Hurler-Scheie syndrome (OMIM:607015, 1/1); Hurler syndrome (ORPHA:93473, frequent)
- IGF1R: Growth delay due to insulin-like growth factor I resistance (ORPHA:73273, very frequent); growth delay due to insulin-like growth factor I resistance (OMIM:270450, 1/4)
- IGFALS: Short stature due to primary acid-labile subunit deficiency (ORPHA:140941, very frequent)
- IKBKG: Hypohidrotic ectodermal dysplasia with immunodeficiency (ORPHA:98813, very frequent)
- IL10RA: inflammatory bowel disease 28 (OMIM:613148, 1/1)
- IL21: IL21-related infantile inflammatory bowel disease (OMIM:615767, 1/1)
- IL6: Systemic-onset juvenile idiopathic arthritis (ORPHA:85414, occasional); inflammatory bowel disease 1 (OMIM:266600)
- ISCA1 (iron-sulfur cluster assembly 1): multiple mitochondrial dysfunctions syndrome 5 (OMIM:617613)
- ITGB4: Intermediate generalized junctional epidermolysis bullosa (ORPHA:79402, occasional)
- ITGB6: Alopecia-intellectual disability syndrome (ORPHA:2850, frequent)
- ITPR1: aniridia-cerebellar ataxia-intellectual disability syndrome (OMIM:206700, 1/1)
- ITPR3: immunodeficiency 133 (OMIM:621254, 4/7)
- IYD: thyroid dyshormonogenesis 4 (OMIM:274800)
- KARS1: leukoencephalopathy, progressive, infantile-onset, with or without deafness (OMIM:619147, 1/1); Early-onset progressive leukoencephalopathy-central nervous system calcification-deafness-visual impairment syndrome (ORPHA:3240, frequent)
- KAT6A: KAT6-related intellectual disability-craniofacial anomalies-cardiac defects syndrome (ORPHA:457193, frequent); autosomal dominant intellectual disability-craniofacial anomalies-cardiac defects syndrome (OMIM:616268, 1/4)
- KAT6B: Blepharophimosis-intellectual disability syndrome, SBBYS type (ORPHA:3047, frequent)
- KCNA4: microcephaly, cataracts, impaired intellectual development, and dystonia with abnormal striatum (OMIM:618284, 4/4)
- KCNH1: Zimmermann-Laband syndrome (ORPHA:3473, occasional)
- KCNJ2: Andersen-Tawil syndrome (ORPHA:37553, occasional)
- KCNJ5: Andersen-Tawil syndrome (ORPHA:37553, occasional)
- KCNN3: Zimmermann-Laband syndrome (ORPHA:3473, occasional)
- KDM6A: Kabuki syndrome 1 (OMIM:147920, 2/2)
- KIAA0753: Orofaciodigital syndrome type 6 (ORPHA:2754, frequent)
- KIF14: Autosomal recessive primary microcephaly (ORPHA:2512, very frequent)
- KIF26A: cortical dysplasia, complex, with other brain malformations 11 (OMIM:620156, 1/4)
- KIF7: acrocallosal syndrome (OMIM:200990, frequent); Orofaciodigital syndrome type 6 (ORPHA:2754, frequent)
- KMT2C: Kleefstra syndrome 2 (OMIM:617768)
- KMT2D: Kabuki syndrome 1 (OMIM:147920, 2/2)
- KNL1: Autosomal recessive primary microcephaly (ORPHA:2512, very frequent)
- KRAS: Linear nevus sebaceus syndrome (ORPHA:2612, occasional); oculoectodermal syndrome (OMIM:600268, 1/2); linear nevus sebaceous syndrome (OMIM:163200); 1 more
- KRT14: epidermolysis bullosa simplex 1A, generalized severe (OMIM:131760); Autosomal dominant generalized epidermolysis bullosa simplex, severe form (ORPHA:79396, frequent)
- KRT5: epidermolysis bullosa simplex 2d, generalized, intermediate or severe, autosomal recessive (OMIM:619599, 1/1); epidermolysis bullosa simplex 1A, generalized severe (OMIM:131760); Autosomal dominant generalized epidermolysis bullosa simplex, severe form (ORPHA:79396, frequent)
- LACC1: Systemic-onset juvenile idiopathic arthritis (ORPHA:85414, occasional)
- LAMA3: Severe generalized junctional epidermolysis bullosa (ORPHA:79404, very frequent); Intermediate generalized junctional epidermolysis bullosa (ORPHA:79402, occasional)
- LAMB3: Severe generalized junctional epidermolysis bullosa (ORPHA:79404, very frequent); Intermediate generalized junctional epidermolysis bullosa (ORPHA:79402, occasional)
- LAMC2: Severe generalized junctional epidermolysis bullosa (ORPHA:79404, very frequent); Intermediate generalized junctional epidermolysis bullosa (ORPHA:79402, occasional)
- LEMD2: Marbach-Rustad progeroid syndrome (OMIM:619322, 2/2)
- LETM1: Wolf-Hirschhorn syndrome (OMIM:194190, very frequent)
- LHX3: Hypothyroidism due to deficient transcription factors involved in pituitary development or function (ORPHA:226307, frequent)
- LHX4: Hypothyroidism due to deficient transcription factors involved in pituitary development or function (ORPHA:226307, frequent); Combined pituitary hormone deficiencies, genetic forms (ORPHA:95494, frequent)
- LIAS: lipoic acid synthetase deficiency (OMIM:614462, 1/1)
- LIG1: immunodeficiency 96 (OMIM:619774, 1/1)
- LIG4: LIG4 syndrome (ORPHA:99812, very frequent)
- LINS1: intellectual developmental disorder, autosomal recessive 27 (OMIM:614340, 1/2)
- LIPA: Wolman disease (ORPHA:75233, frequent)
- LMBRD1: Methylmalonic acidemia with homocystinuria type cblF (ORPHA:79284, frequent)
- LMNA: mandibuloacral dysplasia with type A lipodystrophy (OMIM:248370, 9/9); Hutchinson-Gilford progeria syndrome (OMIM:176670)
- LPIN2: Majeed syndrome (OMIM:609628)
- LRBA: combined immunodeficiency due to LRBA deficiency (OMIM:614700, 2/6)
- LRRC7 (leucine rich repeat containing 7): autosomal dominant intellectual developmental disorder 77 (OMIM:621415, 1/1)
- LSS: Alopecia-intellectual disability syndrome (ORPHA:2850, frequent)
- LTBP4: cutis laxa with severe pulmonary, gastrointestinal and urinary anomalies (OMIM:613177, 4/4)
- MAD2L2 (mitotic arrest deficient 2 like 2): Fanconi anemia (ORPHA:84, occasional)
- MALT1: combined immunodeficiency due to MALT1 deficiency (OMIM:615468, 2/2)
- MAN2B1 (mannosidase alpha class 2B member 1): alpha-mannosidosis (OMIM:248500)
- MAP2K1: Langerhans cell histiocytosis (ORPHA:389, occasional)
- MAP3K7: Frontometaphyseal dysplasia (ORPHA:1826, occasional)
- MAPK1: Distal 22q11.2 microdeletion syndrome (ORPHA:261330, occasional)
- MARS1: spastic paraplegia 70, autosomal recessive (OMIM:620323, 2/2)
- MASP1: 3MC syndrome 1 (OMIM:257920)
- MBD5: 2q23.1 microdeletion syndrome (ORPHA:228402, frequent)
- MBTPS2: IFAP syndrome 1, with or without BRESHECK syndrome (OMIM:308205, 1/13); BRESEK syndrome (ORPHA:85284, very frequent); Ichthyosis follicularis-alopecia-photophobia syndrome (ORPHA:2273, frequent)
- MCM7: Autosomal recessive primary microcephaly (ORPHA:2512, very frequent)
- MCPH1: Autosomal recessive primary microcephaly (ORPHA:2512, very frequent)
- MCTP2: Distal deletion 15q syndrome (ORPHA:1596, frequent)
- MDH1: developmental and epileptic encephalopathy, 88 (OMIM:618959)
- MECP2: Atypical Rett syndrome (ORPHA:3095, occasional); Rett syndrome (ORPHA:778, frequent); MECP2-related severe neonatal encephalopathy (ORPHA:209370, frequent)
- MED12: cholestasis-pigmentary retinopathy-cleft palate syndrome (OMIM:301068, 1/4)
- MEG3: Kagami-Ogata syndrome due to paternal uniparental disomy of chromosome 14 (ORPHA:96334, frequent)
- METTL5: Autosomal recessive primary microcephaly (ORPHA:2512, very frequent)
- MFF: MFF-related encephalopathy due to mitochondrial and peroxisomal fission defect (ORPHA:485421, occasional); encephalopathy due to defective mitochondrial and peroxisomal fission 2 (OMIM:617086, 1/3)
- MFSD2A: Autosomal recessive primary microcephaly (ORPHA:2512, very frequent)

Identifier: HP:0001510
Synonyms: Delayed growth; Growth deficiency; Growth failure; Growth retardation; Poor growth; Retarded growth
Parent terms: is a Growth abnormality
Child terms with annotated genes: Delayed puberty (219); Intrauterine growth retardation (666); Short stature (1467); Postnatal growth retardation (280); Absent pubertal growth spurt (5)
